Organism: Bos taurus
Source: Gene Ontology annotations
Aspect: biological process
Evidence codes: IEA electronic annotation

Genes annotated directly (1):
- ATR (ATR serine/threonine kinase): involved in, IEA

GO term: establishment of RNA localization to telomere
The directed movement of RNA to a specific location in the telomeric region of a chromosome.
Identifier: GO:0097694
Synonyms: establishment of RNA localisation to telomere
Parent terms: is a establishment of RNA localization
